Organism: Homo sapiens
Source: DSigDB
Evidence: ChEMBL activity

Targets (7):
- BAZ2B (bromodomain adjacent to zinc finger domain 2B): Potency 35481.3 nM
- CYP1A2 (cytochrome P450 family 1 subfamily A member 2): AC50 12589.2 nM
- CYP2C19 (cytochrome P450 family 2 subfamily C member 19): AC50 10000.0 nM
- CYP2C9 (cytochrome P450 family 2 subfamily C member 9): AC50 8912.51 nM
- EHMT2 (euchromatic histone lysine methyltransferase 2): Potency 4466.8 nM
- KDM4A (lysine demethylase 4A): Potency 39810.7 nM
- MAPT (microtubule associated protein tau): Potency 14125.4 nM; Potency 15848.9 nM

Compound: 4-Aminodiphenylamine
